# dipeptide transmembrane transporter activity

Organism: Xenopus tropicalis
Source: Gene Ontology annotations
Aspect: molecular function
Evidence codes: IBA biological aspect of ancestor; IEA electronic annotation

Enables the transfer of a dipeptide from one side of a membrane to the other. A dipeptide is a combination of two amino acids linked together by a peptide (-CO-NH-) bond.

Genes annotated directly (3):
- slc15a2 (solute carrier family 15 member 2): enables, IEA; IBA
- slc15a1 (solute carrier family 15 (oligopeptide transporter), member 1): enables, IBA
- slc15a4 (solute carrier family 15 member 4): enables, IBA

Identifier: GO:0071916
Parent terms: is a oligopeptide transmembrane transporter activity
